Disease: polyarteritis nodosa
Species: Danio rerio
Database: Alliance of Genome Resources disease annotations
Description: A vasculitis that is characterized by necrotizing inflammation of medium or small arteries.
Identifier: DOID:9810
Synonyms: essential polyarteritis; necrotizing arteritis; periarteritis nodosa
Parent terms: is a Arteritis; is a Systemic Vasculitis; is a vascular skin disease
Evidence codes: IEA electronic annotation

Associated genes (11):
- vegfab (vascular endothelial growth factor Ab): marker via orthology, IEA based on VEGFA (Hsa)
- gdnfb (glial cell derived neurotrophic factor b): marker via orthology, IEA based on GDNF (Hsa)
- ada2b (adenosine deaminase 2b): implicated via orthology, IEA based on ADA2 (Hsa)
- elna (elastin a): implicated via orthology, IEA based on ELN (Hsa)
- ada2a (adenosine deaminase 2a): implicated via orthology, IEA based on ADA2 (Hsa)
- elnb (elastin b): implicated via orthology, IEA based on ELN (Hsa)
- vegfaa (vascular endothelial growth factor Aa): marker via orthology, IEA based on VEGFA (Hsa)
- gdnfa (glial cell derived neurotrophic factor a): marker via orthology, IEA based on GDNF (Hsa)
- fgf2 (fibroblast growth factor 2): marker via orthology, IEA based on FGF2 (Hsa)
- gfra1a (gdnf family receptor alpha 1a): marker via orthology, IEA based on GFRA1 (Hsa)
- gfra1b (gdnf family receptor alpha 1b): marker via orthology, IEA based on GFRA1 (Hsa)
